Organism: Sus scrofa
Source: Gene Ontology annotations
Aspect: biological process
Evidence codes: IEA electronic annotation

Genes annotated directly (1):
- SSBP3 (single stranded DNA binding protein 3): involved in, IEA

GO term: midbrain-hindbrain boundary initiation
The regionalization process that gives rise to the midbrain-hindbrain boundary. The midbrain-hindbrain domain of the embryonic brain is comprised of the mesencephalic vesicle and the first rhombencephalic vesicle at early somitogenesis stages. An organizing center at the boundary patterns the midbrain and hindbrain primordia of the neural plate.
Identifier: GO:0021547
Synonyms: MHB biosynthesis; MHB formation; midbrain-hindbrain boundary biosynthesis; midbrain-hindbrain boundary formation
Parent terms: is a regionalization; is a formation of anatomical boundary; part of neural plate anterior/posterior regionalization; part of midbrain-hindbrain boundary development
